# Kidney-kidney Epithelial Cell

Organism: Homo sapiens
Source: Enrichr library Tabula Sapiens
Set type: marker genes of a cell type
Resource: https://tabula-sapiens-portal.ds.czbiohub.org/

Genes (100):
ALDOB, ATP5F1E, ATP5MC3, ATP5MK, B2M, BKGD, CALM1, COX4I1, COX7B, COX7C, COXFA4, CRYAB, CYB5A, EEF1A1, EIF1, FTH1, FTL, GAPDH, GPX3, HINT1, ITM2B, LDHB, MT-ATP6, MT-CO1, MT-CO2,
MT-CO3, MT-CYB, MT-ND1, MT-ND2, MT-ND3, MT-ND4, MT-ND5, MT1G, MYL12B, MYL6, NACA, PCK1, PDZK1IP1, PEBP1, PPIA, PRDX1, RACK1, RPL10A, RPL11, RPL12, RPL13A, RPL14, RPL15, RPL18A, RPL19,
RPL21, RPL26, RPL28, RPL29, RPL3, RPL30, RPL32, RPL34, RPL35, RPL35A, RPL36, RPL37, RPL37A, RPL39, RPL41, RPL5, RPL6, RPL7A, RPL8, RPL9, RPLP1, RPLP2, RPS11, RPS13, RPS14,
RPS15, RPS15A, RPS16, RPS18, RPS19, RPS2, RPS20, RPS23, RPS24, RPS27, RPS27A, RPS28, RPS29, RPS3A, RPS4X, RPS6, RPS7, RPS8, RPS9, SERF2, SLC25A5, TMSB10, TPT1, UBA52, UQCRB
